resistance to chemicals: increased (sorbate)
Saccharomyces cerevisiae S288C, Saccharomyces Genome Database phenotype annotations

Parent terms: is a resistance to chemicals: increased

Genes whose perturbation gives this phenotype (56):
- AQY2 (Aqy2p): null, homozygous diploid, systematic mutation set, pH 4.5 PMID:15334557
- ATG38 (Atg38p): null, homozygous diploid, systematic mutation set, pH 4.5 PMID:15334557
- BMT2 (25S rRNA (adenine2142-N1)-methyltransferase): null, homozygous diploid, systematic mutation set, pH 4.5 PMID:15334557
- BUD28 (Dubious open reading frame; unlikely to encode a functional protein, based on available experimental and comparative sequence data; not conserved in closely related Saccharomyces species; 98% of ORF overlaps the verified gene RPL22A; diploid mutant displays a weak budding pattern phenotype in a systematic assay): null, homozygous diploid, systematic mutation set, pH 4.5 PMID:15334557
- BUD30 (Dubious open reading frame; unlikely to encode a functional protein, based on available experimental and comparative sequence data; not conserved in closely related Saccharomyces species; 96% of ORF overlaps the verified gene RPC53; diploid mutant displays a weak budding pattern phenotype in a systematic assay): null, homozygous diploid, systematic mutation set, pH 4.5 PMID:15334557
- CAF40 (CCR4-NOT core subunit CAF40): null, homozygous diploid, systematic mutation set, pH 4.5 PMID:15334557
- CCE1 (cruciform cutting endonuclease): null, homozygous diploid, systematic mutation set, pH 4.5 PMID:15334557
- CCH1 (calcium channel protein CCH1): null, homozygous diploid, systematic mutation set, pH 4.5 PMID:15334557
- CLB3 (B-type cyclin CLB3): null, homozygous diploid, systematic mutation set, pH 4.5 PMID:15334557
- CLB5 (B-type cyclin CLB5): null, homozygous diploid, systematic mutation set, pH 4.5 PMID:15334557
- DER1 (derlin): null, homozygous diploid, systematic mutation set, pH 4.5 PMID:15334557
- DMO2 (Dmo2p): null, homozygous diploid, systematic mutation set, pH 4.5 PMID:15334557
- DTD1 (D-tyrosyl-tRNA(Tyr) deacylase): null, homozygous diploid, systematic mutation set, pH 4.5 PMID:15334557
- ECM29 (Ecm29p): null, homozygous diploid, systematic mutation set, pH 4.5 PMID:15334557
- ECM7 (Ecm7p): null, homozygous diploid, systematic mutation set, pH 4.5 PMID:15334557
- EMA17 (Ema17p): null, homozygous diploid, systematic mutation set, pH 4.5 PMID:15334557
- GPP1 (glycerol-1-phosphatase GPP1): null, homozygous diploid, systematic mutation set, pH 4.5 PMID:15334557
- GVP36 (Gvp36p): null, homozygous diploid, systematic mutation set, pH 4.5 PMID:15334557
- HPM1 (protein-histidine N-methyltransferase): null, homozygous diploid, systematic mutation set, pH 4.5 PMID:15334557
- HRD3 (ubiquitin ligase complex subunit HRD3): null, homozygous diploid, systematic mutation set, pH 4.5 PMID:15334557
- HUA1 (Hua1p): null, homozygous diploid, systematic mutation set, pH 4.5 PMID:15334557
- ICS2 (Ics2p): null, homozygous diploid, systematic mutation set, pH 4.5 PMID:15334557
- IKS1 (protein kinase IKS1): null, homozygous diploid, systematic mutation set, pH 4.5 PMID:15334557
- IML3 (Iml3p): null, homozygous diploid, systematic mutation set, pH 4.5 PMID:15334557
- LAM6 (Lam6p): null, homozygous diploid, systematic mutation set, pH 4.5 PMID:15334557
- LIH1 (putative lipase): null, homozygous diploid, systematic mutation set, pH 4.5 PMID:15334557
- MCX1 (Mcx1p): null, homozygous diploid, systematic mutation set, pH 4.5 PMID:15334557
- MDH1 (malate dehydrogenase MDH1): null, homozygous diploid, systematic mutation set, pH 4.5 PMID:15334557
- MID1 (Mid1p): null, homozygous diploid, systematic mutation set, pH 4.5 PMID:15334557
- MLG1 (putative acyltransferase): null, homozygous diploid, systematic mutation set, pH 4.5 PMID:15334557
- PPG1 (putative serine/threonine-protein kinase PPG1): null, homozygous diploid, systematic mutation set, pH 4.5 PMID:15334557
- PRO1 (glutamate 5-kinase): null, homozygous diploid, systematic mutation set, pH 4.5 PMID:15334557
- PUL4 (Pul4p): null, homozygous diploid, systematic mutation set, pH 4.5 PMID:15334557
- RCI37 (Rci37p): null, homozygous diploid, systematic mutation set, pH 4.5 PMID:15334557
- RPL22A (60S ribosomal protein eL22 RPL22A): null, homozygous diploid, systematic mutation set, pH 4.5 PMID:15334557
- RPL37B (60S ribosomal protein eL37 RPL37B): null, homozygous diploid, systematic mutation set, pH 4.5 PMID:15334557
- RPL41A (60S ribosomal protein eL41 RPL41A): null, homozygous diploid, systematic mutation set, pH 4.5 PMID:15334557
- RPS1B (40S ribosomal protein eS1 RPS1B): null, homozygous diploid, systematic mutation set, pH 4.5 PMID:15334557
- SLX9 (Slx9p): null, homozygous diploid, systematic mutation set, pH 4.5 PMID:15334557
- SYN8 (syntaxin): null, homozygous diploid, systematic mutation set, pH 4.5 PMID:15334557
- TDA3 (Tda3p): null, homozygous diploid, systematic mutation set, pH 4.5 PMID:15334557
- TPK2 (cAMP-dependent protein kinase catalytic subunit TPK2): null, homozygous diploid, systematic mutation set, pH 4.5 PMID:15334557
- UGA3 (Uga3p): null, homozygous diploid, systematic mutation set, pH 4.5 PMID:15334557
- USA1 (Usa1p): null, homozygous diploid, systematic mutation set, pH 4.5 PMID:15334557
- VID28 (glucose-induced degradation complex subunit VID28): null, homozygous diploid, systematic mutation set, pH 4.5 PMID:15334557
- VTA1 (Vta1p): null, homozygous diploid, systematic mutation set, pH 4.5 PMID:15334557
- WHI2 (Whi2p): null, homozygous diploid, systematic mutation set, pH 4.5 PMID:15334557
- YAP5 (Yap5p): null, homozygous diploid, systematic mutation set, pH 4.5 PMID:15334557
- YBR134W: null, homozygous diploid, systematic mutation set, pH 4.5 PMID:15334557
- YBR144C (uncharacterized protein): null, homozygous diploid, systematic mutation set, pH 4.5 PMID:15334557
- YDL094C: null, homozygous diploid, systematic mutation set, pH 4.5 PMID:15334557
- YDL177C (uncharacterized protein): null, homozygous diploid, systematic mutation set, pH 4.5 PMID:15334557
- YLR444C: null, homozygous diploid, systematic mutation set, pH 4.5 PMID:15334557
- YPL071C (uncharacterized protein): null, homozygous diploid, systematic mutation set, pH 4.5 PMID:15334557
- YPT52 (Rab family GTPase YPT52): null, homozygous diploid, systematic mutation set, pH 4.5 PMID:15334557
- YSC84 (Ysc84p): null, homozygous diploid, systematic mutation set, pH 4.5 PMID:15334557
